Organism: Homo sapiens
Source: Human Phenotype Ontology gene annotations

Genes with this phenotype in their diseases (1):
- MCOLN1 (mucolipin TRP cation channel 1): mucolipidosis type IV (OMIM:252650)

Phenotype: Achlorhydria
A condition in which production of hydrochloric acid in the stomach is absent.
Identifier: HP:0032448
Parent terms: is a Functional abnormality of the gastrointestinal tract
